Pulmonary Fibrosis
Homo sapiens, Harmonizome dataset DisGeNET Gene-Disease Associations

Link: https://www.disgenet.org/browser/0/1/0/C0034069
Set type: disease
Association: gene-disease associations curated from genetic association studies
Measurement: genetic association by data aggregation from genome-wide association and other genetic association studies

Genes (836):
ABCA3, ABCB1, ABCG1, ABCG2, ACE, ACE2, ACKR2, ACKR3, ACO2, ACTA2, ACTB, ADA, ADAM10, ADAM17, ADAM33, ADGRE2, ADGRE5, ADIPOQ, ADIPOR1, ADM, ADORA2B, AEBP1, AGER, AGT, AGTR1,
AHSA1, AIF1, AIM2, AIMP2, AKT1, AKT2, ALB, ALMS1, ANGPT1, ANGPT2, ANPEP, ANXA1, ANXA11, ANXA2, ANXA5, AOC3, AP3B1, APOA1, APRT, AREG, ARG1, ARID3A, ASAH1, ASPRV1, ATF2,
ATF3, ATG12, ATG4B, ATG5, ATG7, ATP11A, ATP6AP2, ATP8B1, B3GAT1, B3GAT3, BACH1, BAD, BARD1, BBC3, BCL2, BDNF, BECN1, BGN, BHLHE40, BLM, BLMH, BMP15, BMP3, BMP7, BMPR2,
BRD2, BRD4, BSG, BTNL2, C3, C3AR1, C5AR1, CALCA, CAPN9, CASP1, CASP10, CAST, CAT, CAV1, CBLIF, CBS, CBX5, CCL11, CCL17, CCL18, CCL2, CCL22, CCL24, CCL3, CCL4,
CCL5, CCN1, CCN2, CCN4, CCN5, CCN6, CCR10, CCR2, CCR3, CCR4, CCR6, CCR8, CD151, CD226, CD274, CD276, CD28, CD36, CD44, CD59, CDCP1, CDH1, CDH11, CDH5, CDKN2A,
CDKN2B, CEBPA, CEBPB, CEL, CFD, CFHR1, CFTR, CHAT, CHI3L1, CHIT1, CHP1, CHRM3, CHRNA4, CHST15, CLCA4, CLU, CMA1, CNR1, CNR2, COL11A2, COL1A1, COL1A2, COL3A1, COX8A, CREB1,
CREBBP, CRIP1, CRISP2, CRISPLD2, CRK, CRLF1, CRMP1, CRNKL1, CRYAB, CRYZ, CSAD, CSF1, CSF1R, CSF2, CSF3, CSNK1D, CSRP1, CST3, CTHRC1, CTLA4, CTNNB1, CTNND1, CTSK, CX3CL1, CX3CR1,
CXCL12, CXCL13, CXCL16, CXCL2, CXCL8, CXCR3, CXCR4, CXCR6, CYLD, CYP27B1, CYP2E1, CYSLTR1, CYSLTR2, DAPK2, DCN, DCTN4, DCTN6, DDAH1, DDIT3, DDR1, DDR2, DECR1, DENR, DEPTOR, DES,
DIO2, DKC1, DNAH8, DNER, DNM1L, DNMT1, DPP4, DPP9, DSP, DUSP10, E2F1, E2F4, EBF3, ECE1, ECT2, EDN1, EFNB2, EGF, EGFR, EGLN1, EGR1, EIF2AK2, EIF3A, EIF4E, EIF6,
ELANE, ELK1, ELMOD2, ELN, ELOVL6, ENC1, EP300, EPHA2, ERBB2, ERBB3, ERN1, ESR1, ETS2, F10, F2, F2R, F2RL1, F2RL2, F2RL3, F3, FAM111B, FAM13A, FAP, FAS, FASLG,
FASN, FBL, FBLN5, FBXO32, FCGR3A, FCGR3B, FGF1, FGF13, FGF2, FGF21, FGF7, FGFR2, FGL1, FKBP10, FLT1, FLT3, FLT3LG, FN1, FOLR2, FOS, FOSB, FOSL1, FOSL2, FOXD1, FOXF1,
FOXM1, FOXO3, FOXP3, FSHR, FST, FSTL1, FURIN, FUT8, FYN, FZD7, GAB1, GAB2, GABPA, GAS6, GATA3, GDF15, GGPS1, GLB1, GLI1, GLI2, GLRX, GLS, GORASP1, GPT, GPX4,
GRAP2, GREM1, GRHL2, GRP, GSK3B, GSTK1, GTF2H1, GTSE1, H3-4, H4C1, H4C11, H4C12, H4C13, H4C14, H4C15, H4C16, H4C2, H4C3, H4C4, H4C5, H4C6, H4C8, H4C9, HABP2, HAS2,
HAVCR2, HDAC2, HDAC4, HDAC6, HDAC8, HEY1, HGF, HIF1A, HLA-A, HLA-B, HLA-C, HLA-DPA1, HLA-DPB1, HLA-DRB1, HLF, HMGA2, HMGB1, HMOX1, HPGD, HPGDS, HPS1, HPS4, HSP90AA1, HSP90AB1, HSPA1A,
HSPA1B, HSPA4, HSPB1, HSPB2, HSPB3, HSPD1, HTR2A, ICAM1, ID1, IFI27, IFIH1, IFNB1, IFNG, IFNL3, IGF1, IGF2, IGFBP2, IGFBP3, IGFBP5, IL10, IL11, IL11RA, IL12B, IL13, IL15,
IL17A, IL17B, IL17F, IL18, IL18BP, IL1A, IL1B, IL1RN, IL2, IL25, IL26, IL2RA, IL33, IL33R, IL37, IL4, IL4R, IL5, IL6, IL6ST, IL7, IL7R, IL9, ING4, ING5,
INPP5D, IRAK1, IRF5, ISG20, ITGA6, ITGA9, ITGAE, ITGAX, ITGB3, ITGB6, IVD, JAG1, JAK1, JAK2, JTB, JUN, JUNB, JUND, KAT5, KCNMB1, KHDRBS1, KIAA0319L, KISS1R, KL, KLF2,
KLF4, KLF9, LAMA1, LAMB1, LATS2, LCLAT1, LDHA, LEP, LGALS1, LGALS3, LILRB1, LMNA, LOC105371045, LOX, LOXL1, LOXL2, LOXL3, LPAR1, LPAR2, LRP6, LRPPRC, LTB4R, LTBP4, LTBR, LUM,
MAP1LC3B, MAP3K11, MAPK1, MAPK14, MAPK3, MAPK7, MAPK8, MAPKAPK2, MARCKS, MARCO, MARK2, MBD2, MBTPS1, MCAM, MCU, MECP2, MEN1, MERTK, METAP2, MFAP1, MFN1, MFN2, MID1, MIP, MMP1,
MMP10, MMP12, MMP13, MMP14, MMP19, MMP2, MMP28, MMP3, MMP7, MMP9, MMRN1, MOK, MPG, MPO, MRC1, MRPS22, MRTFA, MSC, MSR1, MST1, MT-CO2, MTOR, MUC1, MUC16, MUC5AC,
MUC5B, MYD88, MYDGF, NAF1, NEDD8, NEU1, NEU3, NFE2L2, NFKB1, NHP2, NINJ1, NKX2-1, NKX2-5, NLRP1, NLRP3, NOP10, NOTCH1, NOTCH4, NOX4, NPNT, NQO1, NR1I2, NR4A1, NR5A1, NREP,
NRG1, NT5E, NTF3, NTN1, NUDT21, NUP107, NUP62, OGG1, OPN1LW, OSM, P2RX1, P2RX2, P2RX3, P2RX4, P2RX5, P2RX6, P2RX7, P2RY1, P2RY2, P4HB, PAG1, PARD3, PARN, PARP1, PARP9,
PAWR, PCBP4, PCLAF, PCNA, PDCD1, PDE1A, PDGFA, PDGFB, PDGFRA, PDGFRB, PDK1, PECAM1, PF4, PGAM5, PHB1, PHEX, PHGDH, PIGN, PIK3CA, PIK3CB, PIK3CD, PIK3CG, PIN1, PINK1, PIP,
PLA2G4A, PLAU, PLAUR, PLEC, PLG, PLK1, PLXNC1, POLDIP2, POLE3, POSTN, POU2AF1, PPARG, PPARGC1A, PPL, PPP1R11, PPP1R13B, PRDX5, PRH1, PRH2, PRKAA1, PRKAA2, PRKAB1, PRKCA, PRKCB, PRKCD,
PRKDC, PRKN, PRRT2, PRSS55, PRTN3, PRX, PSMC3IP, PSMD9, PTCH1, PTEN, PTGER4, PTGS2, PTHLH, PTK2, PTPN11, PTPN13, PTPN22, PTPRC, PTPRJ, PTX3, RAC1, RAC2, RAF1, RAG2, RAMP2,
RAPGEF3, RARRES2, RASA1, RASAL1, RASGRP1, RBM45, RBM8A, RBP2, RCBTB1, RCN3, RELA, REN, RETNLB, RGS2, RGS6, RHOV, RIPK3, RMDN1, RMDN2, RMDN3, RNF168, RNF19A, RNH1, ROBO4, ROCK1,
ROCK2, ROMO1, ROS1, RPL17, RPL17-C18orf32, RTEL1, RUMY1, RUMY2, RUNX2, RUNX3, RXFP1, S100A4, S100A6, S100A9, S1PR2, S1PR3, SARS1, SARS2, SCGB1A1, SCGB3A2, SDC1, SDC2, SDC4, SELE, SELPLG,
SEMA4A, SEMA7A, SERPINA1, SERPINB3, SERPINE1, SERPINE2, SERPINH1, SETD2, SETD7, SFRP1, SFRP4, SFTPA1, SFTPA2, SFTPC, SFTPD, SGPL1, SHH, SIRT1, SIRT3, SIRT6, SIRT7, SIX1, SKI, SKIL, SKP2,
SLC27A5, SLC2A1, SLC52A1, SLC52A2, SLCO6A1, SLIT2, SMAD2, SMAD3, SMAD4, SMAD7, SMN1, SMN2, SMOC2, SMUG1, SNAI1, SNAI2, SNCA, SNX9, SOAT1, SOCS1, SOD1, SOD2, SOD3, SOX2, SP110,
SPARC, SPATA2, SPHK1, SPHK2, SPIDR, SPINT1, SPP1, SPZ1, SQSTM1, SRC, SREBF1, SRF, SSRP1, STAT1, STAT3, STAT4, STAT6, STC1, STING1, STK11, STN1, STX1A, STX2, SULF1, SULF2,
SYBU, SYT1, SYT7, TAFAZZIN, TAGLN, TBK1, TCIM, TERT, TFEB, TFF1, TGFA, TGFB1, TGFB2, TGFB3, TGFBI, TGFBR1, TGFBR2, THBD, THBS1, THOC2, THY1, TIAM1, TICAM2, TIMP1, TIMP3,
TINF2, TLR2, TLR3, TLR4, TM4SF5, TM7SF2, TMBIM6, TMED7, TMED7-TICAM2, TMPRSS11D, TMPRSS4, TNC, TNF, TNFRSF12A, TNFRSF1A, TNFRSF9, TNFSF10, TNFSF13B, TNFSF14, TNFSF4, TNNC1, TOP1, TP53, TPH1, TRAM1,
TRIB3, TRIM16, TRIP10, TRPA1, TRPC6, TRPM8, TRPV1, TRPV4, TSC1, TSC2, TSLP, TSPAN1, TSPO, TWIST1, TXN, UCN3, ULK1, UTRN, VCAM1, VDR, VEGFA, VEGFD, VIM, VPS51, VTN,
VWF, WNK1, WNT1, WNT10A, WT1, XPR1, YAP1, YY1, ZC3H12A, ZEB1, ZNRD2
